# natural killer cell mediated cytotoxicity

Organism: Mus musculus
Source: Gene Ontology annotations
Aspect: biological process
Evidence codes: IBA biological aspect of ancestor; IDA direct assay; IEA electronic annotation; IMP mutant phenotype; IPI physical interaction; ISO sequence orthology; ISS sequence or structural similarity

The directed killing of a target cell by a natural killer cell through the release of granules containing cytotoxic mediators or through the engagement of death receptors.

Genes annotated directly (24):
- Plekhm2 (pleckstrin homology and RUN domain containing M2): involved in, ISS; ISO
- Gzmb (granzyme B): involved in, ISS; ISO
- Tigit (T cell immunoreceptor with Ig and ITIM domains): acts upstream of or within, ISO
- Kif5b (kinesin family member 5B): involved in, ISS; IEA; ISO
- Prdx1 (peroxiredoxin 1): acts upstream of or within, IMP PMID:12891360
- Il18 (interleukin 18): acts upstream of or within, IDA PMID:15843532
- H60b (histocompatibility 60b): acts upstream of or within, IPI with Klrk1 PMID:18209064 | involved in, IBA; IEA; ISO
- Raet1a (retinoic acid early transcript 1, alpha): involved in, IBA
- Stx11 (syntaxin 11): acts upstream of or within, IMP PMID:23042080
- Raet1e (retinoic acid early transcript 1E): involved in, IBA
- Raet1d (retinoic acid early transcript delta): acts upstream of or within, IDA PMID:10894171 | involved in, IBA
- Nkg7 (natural killer cell group 7 sequence): involved in, IMP PMID:32839608; IMP PMID:33911019
- Rnf19b (ring finger protein 19B): acts upstream of or within, IMP PMID:19915045
- Raet1b (retinoic acid early transcript beta): involved in, IBA
- Nfkbiz (nuclear factor of kappa light polypeptide gene enhancer in B cells inhibitor, zeta): involved in, IMP PMID:20876105
- Cebpg (CCAAT/enhancer binding protein gamma): involved in, IMP PMID:10587348
- Klrk1 (killer cell lectin-like receptor subfamily K, member 1): involved in, IEA
- H60c (histocompatibility 60c): acts upstream of or within, IPI with Klrk1 PMID:18209064 | involved in, IBA; IEA
- Pvr (poliovirus receptor): involved in, ISO
- Gzmc (granzyme C): involved in, ISO
- Inpp5d (inositol polyphosphate-5-phosphatase D): acts upstream of or within, ISO
- Raet1c (retinoic acid early transcript gamma): involved in, IBA; ISO
- Ptpn6 (protein tyrosine phosphatase, non-receptor type 6): acts upstream of or within, IMP PMID:6971254
- Lyst (lysosomal trafficking regulator): involved in, ISO

Genes annotated directly: acts upstream of or within, ISO | involved in, IEA; ISO (4):
- Cd226 (CD226 antigen)
- Grb2 (growth factor receptor bound protein 2)
- Hcst (hematopoietic cell signal transducer)
- Nectin2 (nectin cell adhesion molecule 2)

Genes annotated directly: involved in, IEA; ISO (5):
Pik3r1, Cd2, Arl8b, Pik3cb, Vav1

Further genes annotated to more specific terms (6):
- Coro1a (coronin, actin binding protein 1A)
- Fcgr4 (Fc receptor, IgG, low affinity IV)
- Kctd9 (potassium channel tetramerisation domain containing 9)
- Rab27a (RAB27A, member RAS oncogene family)
- Unc13d (unc-13 homolog D)
- Vamp7 (vesicle-associated membrane protein 7)

Identifier: GO:0042267
Synonyms: natural killer cell mediated cell death; natural killer cell mediated cell killing; NK cell mediated cell death; NK cell mediated cell killing; NK cell mediated cytotoxicity
Parent terms: is a leukocyte mediated cytotoxicity; is a natural killer cell mediated immunity
Child terms with annotated genes: natural killer cell mediated cytotoxicity directed against tumor cell target (1); natural killer cell degranulation (8)
